positive regulation of translation
Arabidopsis thaliana, Gene Ontology annotations

Any process that activates or increases the frequency, rate or extent of the chemical reactions and pathways resulting in the formation of proteins by the translation of mRNA or circRNA.

Identifier: GO:0045727
Synonyms: positive regulation of protein anabolism; positive regulation of protein biosynthesis; positive regulation of protein biosynthetic process; positive regulation of protein formation; positive regulation of protein synthesis; up regulation of protein biosynthetic process
Parent terms: is a regulation of translation; is a positive regulation of gene expression; is a positive regulation of protein metabolic process
Regulates: positively regulates translation
Child terms with annotated genes: positive regulation of translational termination (1); positive regulation of translational initiation (1); positive regulation of cytoplasmic translation (1)
Aspect: biological process
Evidence codes: IBA biological aspect of ancestor; IDA direct assay; IEA electronic annotation; IMP mutant phenotype; TAS traceable author statement

Genes annotated directly (10):
- AT5G08650 (Small GTP-binding protein): involved in, IBA; IEA
- PK1 (protein-serine kinase 1): acts upstream of or within, TAS PMID:9528776 | involved in, IEA
- CRB (chloroplast RNA binding protein): involved in, IMP PMID:19067181
- SVR7 (pentatricopeptide (PPR) repeat-containing protein): acts upstream of or within, IMP PMID:23076438 | involved in, IBA
- HSP101 (heat shock protein 101): acts upstream of or within, IMP PMID:23439916
- PDE338 (Nucleic acid-binding proteins superfamily): involved in, IDA PMID:30962391
- AT3G46610 (Pentatricopeptide repeat (PPR-like) superfamily protein): involved in, IEA
- S6K2 (serine/threonine protein kinase 2): acts upstream of or within, TAS PMID:9528776 | involved in, IEA
- AT5G39900 (Small GTP-binding protein): involved in, IBA; IEA
- CSP41A (chloroplast stem-loop binding protein of 41 kDa): involved in, IMP PMID:19067181

Genes annotated directly: involved in, IBA (5):
AT2G25830 AT5G46580 ATL5 RPL5B UPF3

Further genes annotated to more specific terms (3):
AT5G20220, AT5G63080, TIF3H1
